Disease: thyroid dyshormonogenesis 4
Species: Rattus norvegicus
Database: Rat Genome Database disease ontology annotations
Description: A familial thyroid dyshormonogenesis that has material basis in homozygous or compound heterozygous mutation in IYD on chromosome 6q25.1.
Identifier: DOID:0112188
Synonyms: congenital hypothyroidism due to dyshormonogenesis 4; deiodinase deficiency; genetic defect in thyroid hormonogenesis 4; iodotyrosine dehalogenase deficiency; IODOTYROSINE DEIODINATION DEFECT; IYD-related condition
Parent terms: is a autosomal recessive disease; is a familial thyroid dyshormonogenesis
Evidence codes: ISO sequence orthology

Genes annotated directly (1):
- Iyd (iodotyrosine deiodinase): ISO from CTD; ISO from OMIM; ISO from ClinVar PMID:18434651
